Palmo-Mental Reflex
Homo sapiens, DisGeNET, curated associations

UMLS: C0751470
Class: Finding

Associated genes (5):
- ABAT (4-aminobutyrate aminotransferase): score 0.30; CTD; 1 papers
- CHRNB2 (cholinergic receptor nicotinic beta 2 subunit): score 0.30; CTD; 1 papers
- PMP22 (peripheral myelin protein 22): score 0.30; CTD; 1 papers
- ATXN7 (ataxin 7): score 0.30; CTD; 1 papers
- TTPA (alpha tocopherol transfer protein): score 0.30; CTD; 1 papers
